Organism: Escherichia coli K-12
Source: Gene Ontology annotations
Aspect: molecular function
Evidence codes: EXP inferred from experiment; IBA biological aspect of ancestor; IDA direct assay; IEA electronic annotation; IMP mutant phenotype

Genes annotated directly (1):
- xylA: enables, IDA PMID:2405386; EXP PMID:6325179; IDA PMID:6327696; IMP PMID:6344793; 2 more

GO term: xylose isomerase activity
Catalysis of the reaction: alpha-D-xylose = alpha-D-xylulofuranose.
Identifier: GO:0009045
Parent terms: is a intramolecular oxidoreductase activity, interconverting aldoses and ketoses
